Disease: spondyloepiphyseal dysplasia Maroteaux type
Species: Rattus norvegicus
Database: Alliance of Genome Resources disease annotations
Description: An osteochondrodysplasia characterized by dysplastic epiphyses, short stature appearing in infancy, short neck, short and stubby hands and feet, platyspondyly, severe brachydactyly, and pelvic abnormalities that has material basis in heterozygous mutation in the TRPV4 gene on chromosome 12q24.11.
Identifier: DOID:0111553
Synonyms: pseudo-Morquio syndrome, type 2; SEDM; SED, Maroteaux type; spondyloepiphyseal dysplasia of Maroteaux
Parent terms: is a autosomal dominant disease; is a spondyloepiphyseal dysplasia
Evidence codes: IEA electronic annotation

Associated genes (1):
- Trpv4 (transient receptor potential cation channel, subfamily V, member 4): implicated via orthology, IEA based on TRPV4 (Hsa)
